# Myeloid cell:Bone Marrow

Organism: Homo sapiens
Source: Enrichr library CellMarker Augmented 2021
Set type: marker genes of a cell type
Resource: http://biocc.hrbmu.edu.cn/CellMarker/

Genes (79):
ENPP3, TLR2, IL17RA, CD33, ITGAX, FCGR2C, CLEC7A, CD68, ZAP70, CD14, CCR3, FLT3, FUT4, ITGA4, CSF1R, SIGLEC1, IL2RA, IL6ST, TLR9, FCER2, TLR4, VEGFA, SPN, ANPEP, IL33R,
CEACAM8, CD3G, CD69, KIT, IL3RA, CD200R1, FCGR3A, FASLG, CCR4, CD48, CD9, VCAM1, CCR5, IL2RB, SELL, CD244, FCER1A, FCGR3B, IL12RB1, APOE, MME, CD4, CD81, CCR2, CD80,
SIGLEC8, NOS2, CD34, PTGDR2, PTPRC, CD163, CXCR3, CD84, CD38, MARCO, ITGAM, CD40, CCR8, MRC1, FCGR2B, ITGAV, CD3E, TRB, TRA, CD24, THBD, LY75, CD3D, CD86, ITGA6,
CD177, PECAM1, IL18R1, FCGR2A
